# temporal lobe epilepsy

Organism: Homo sapiens
Source: DISEASES (Jensen lab), knowledge channel; confidence from 1 to 5

A focal epilepsy that is characterized by recurrent, unprovoked focal seizures that originate in the temporal lobe of the brain and last about one or two minutes.

Genes annotated directly: confidence 5, MedlinePlus (4):
DEPDC5 LGI1 MICAL1 RELN

Identifier: DOID:3328
Synonyms: childhood benign psychomotor epilepsy; familial temporal epilepsy; familial temporal lobe epilepsy; lateral temporal epilepsy; temporal lobe epilepsies; TLE
Parent terms: is a focal epilepsy
Child terms with annotated genes: familial temporal lobe epilepsy 1 (4)
